Set: PECAPJ41CLONED2
Species: Homo sapiens
Database: Harmonizome dataset CCLE Cell Line Gene Mutation Profiles
Description: disease: carcinoma, squamous cell (Cell Line Ontology, CLO_0008409)
Set type: cell line
Association: gene-cell line associations by mutation of gene in cell line
Measurement: gene mutation by hybrid capture sequencing

Genes (93):
- ACACA (acetyl-CoA carboxylase alpha)
- ACOXL (acyl-CoA oxidase like)
- ADAM17 (ADAM metallopeptidase domain 17)
- ADAM28 (ADAM metallopeptidase domain 28)
- ADGRG4 (adhesion G protein-coupled receptor G4)
- AKAP4 (A-kinase anchoring protein 4)
- AKAP9 (A-kinase anchoring protein 9)
- ALPK2 (alpha kinase 2)
- BMP4 (bone morphogenetic protein 4)
- BMPR1B (bone morphogenetic protein receptor type 1B)
- BRD2 (bromodomain containing 2)
- CARD10 (caspase recruitment domain family member 10)
- CDK11B (cyclin dependent kinase 11B)
- CDK18 (cyclin dependent kinase 18)
- CEP43 (centrosomal protein 43)
- CHD9 (chromodomain helicase DNA binding protein 9)
- CHIC2 (cysteine rich hydrophobic domain 2)
- CLTCL1 (clathrin heavy chain like 1)
- CREB3L2 (cAMP responsive element binding protein 3 like 2)
- CREBBP (CREB binding lysine acetyltransferase)
- CSF1R (colony stimulating factor 1 receptor)
- CSMD3 (CUB and Sushi multiple domains 3)
- DACH1 (dachshund family transcription factor 1)
- DDX10 (DEAD-box helicase 10)
- DVL1 (dishevelled segment polarity protein 1)
- EDN1 (endothelin 1)
- EIF2AK2 (eukaryotic translation initiation factor 2 alpha kinase 2)
- EP300 (EP300 lysine acetyltransferase)
- EPHA6 (EPH receptor A6)
- ETV1 (ETS variant transcription factor 1)
- FGFR3 (fibroblast growth factor receptor 3)
- FLI1 (Fli-1 proto-oncogene, ETS transcription factor)
- FN1 (fibronectin 1)
- GLI3 (GLI family zinc finger 3)
- GRIA3 (glutamate ionotropic receptor AMPA type subunit 3)
- GUCY2C (guanylate cyclase 2C)
- HDAC6 (histone deacetylase 6)
- HERC2 (HECT and RLD domain containing E3 ubiquitin protein ligase 2)
- HIF1A (hypoxia inducible factor 1 subunit alpha)
- HNF1A (HNF1 homeobox A)
- IGF1R (insulin like growth factor 1 receptor)
- ILK (integrin linked kinase)
- ITGAV (integrin subunit alpha V)
- ITPR2 (inositol 1,4,5-trisphosphate receptor type 2)
- KLK7 (kallikrein related peptidase 7)
- LAMA1 (laminin subunit alpha 1)
- LRP1B (LDL receptor related protein 1B)
- MAF (MAF bZIP transcription factor)
- MAML3 (mastermind like transcriptional coactivator 3)
- MAP3K14 (mitogen-activated protein kinase kinase kinase 14)
- MAP3K5 (mitogen-activated protein kinase kinase kinase 5)
- MAPKBP1 (mitogen-activated protein kinase binding protein 1)
- MCM3AP-AS1 (MCM3AP antisense RNA 1)
- MECOM (MDS1 and EVI1 complex locus)
- MIEN1 (migration and invasion enhancer 1)
- MITF (melanocyte inducing transcription factor)
- MLLT6 (MLLT6, PHD finger containing)
- MUSK (muscle associated receptor tyrosine kinase)
- MYH11 (myosin heavy chain 11)
- MYLK (myosin light chain kinase)
- NCAM1 (neural cell adhesion molecule 1)
- NEK3 (NIMA related kinase 3)
- NEXMIF (neurite extension and migration factor)
- NGF (nerve growth factor)
- NLRP3 (NLR family pyrin domain containing 3)
- NOTCH4 (notch receptor 4)
- NPR1 (natriuretic peptide receptor 1)
- NR1H2 (nuclear receptor subfamily 1 group H member 2)
- PASK (PAS domain containing serine/threonine kinase)
- PAX3 (paired box 3)
- PDPK1 (3-phosphoinositide dependent protein kinase 1)
- PGR (progesterone receptor)
- PIK3C2G (phosphatidylinositol-4-phosphate 3-kinase catalytic subunit type 2 gamma)
- PRKCA (protein kinase C alpha)
- PRKD3 (protein kinase D3)
- PRKDC (protein kinase, DNA-activated, catalytic subunit)
- RECQL4 (RecQ like helicase 4)
- RPS6KA3 (ribosomal protein S6 kinase A3)
- RPS6KA5 (ribosomal protein S6 kinase A5)
- SLC6A8 (solute carrier family 6 member 8)
- STK25 (serine/threonine kinase 25)
- STK31 (serine/threonine kinase 31)
- TEC (tec protein tyrosine kinase)
- TLK1 (tousled like kinase 1)
- TMEM123 (transmembrane protein 123)
- TNKS2 (tankyrase 2)
- TP53 (tumor protein p53)
- TP63 (tumor protein p63)
- TRPM6 (transient receptor potential cation channel subfamily M member 6)
- TRPS1 (transcriptional repressor GATA binding 1)
- TTN (titin)
- VEGFC (vascular endothelial growth factor C)
- ZNF423 (zinc finger protein 423)
